Organism: Homo sapiens
Source: miEAA, miRWalk GO mature

microRNAs (33):
- hsa-let-7a-5p
- hsa-let-7b-5p
- hsa-let-7c-5p
- hsa-let-7f-5p
- hsa-miR-1-3p
- hsa-miR-100-5p
- hsa-miR-10a-5p
- hsa-miR-122-5p
- hsa-miR-1226-3p
- hsa-miR-124-3p
- hsa-miR-1301-3p
- hsa-miR-132-3p
- hsa-miR-142-3p
- hsa-miR-155-5p
- hsa-miR-15b-5p
- hsa-miR-16-5p
- hsa-miR-181a-5p
- hsa-miR-195-5p
- hsa-miR-197-3p
- hsa-miR-221-3p
- hsa-miR-25-3p
- hsa-miR-26b-5p
- hsa-miR-29a-3p
- hsa-miR-29b-3p
- hsa-miR-30a-5p
- hsa-miR-31-5p
- hsa-miR-320a-3p
- hsa-miR-324-3p
- hsa-miR-335-5p
- hsa-miR-484
- hsa-miR-671-5p
- hsa-miR-7-5p
- hsa-miR-92a-3p

microRNA set: GO0044548 s100 protein binding
